# positive regulation of post-translational protein modification

Organism: Sus scrofa
Source: Gene Ontology annotations
Aspect: biological process
Evidence codes: IEA electronic annotation

Any process that activates or increases the frequency, rate or extent of post-translational protein modification.

Genes annotated directly (1):
- EGR1 (early growth response 1): involved in, IEA

Further genes annotated to more specific terms (59):
- INAVA (innate immunity activator)
- PIAS4 (protein inhibitor of activated STAT 4)
- HSPA5 (heat shock protein family A (Hsp70) member 5)
- PAXIP1 (PAX interacting protein 1)
- CDC20 (cell division cycle 20)
- TSPYL5 (TSPY like 5)
- HDAC3 (histone deacetylase 3)
- PRICKLE1 (prickle planar cell polarity protein 1)
- UBE2V2 (ubiquitin conjugating enzyme E2 V2)
- FANCM (FA complementation group M)
- FBXO4 (F-box protein 4)
- RWDD3 (RWD domain containing 3)
- DCUN1D2 (defective in cullin neddylation 1 domain containing 2)
- FANCI (FA complementation group I)
- MARCHF7 (membrane associated ring-CH-type finger 7)
- XIAP (X-linked inhibitor of apoptosis)
- COMMD1 (copper metabolism domain containing 1)
- BIRC2 (baculoviral IAP repeat containing 2)
- CRY1 (cryptochrome circadian regulator 1)
- PSMD10 (proteasome 26S subunit, non-ATPase 10)
- DDX3X (DEAD-box helicase 3 X-linked)
- PTPN22 (protein tyrosine phosphatase non-receptor type 22)
- PHF23 (PHD finger protein 23)
- UBQLN1 (ubiquilin 1)
- RIPK2 (receptor interacting serine/threonine kinase 2)
- PIAS1 (protein inhibitor of activated STAT 1)
- GSK3A (glycogen synthase kinase 3 alpha)
- NDFIP1 (Nedd4 family interacting protein 1)
- MTA1 (metastasis associated 1)
- DCUN1D5 (defective in cullin neddylation 1 domain containing 5)
- LRRK2 (leucine rich repeat kinase 2)
- MCCC1 (methylcrotonyl-CoA carboxylase subunit 1)
- SPRTN (SprT-like N-terminal domain)
- AXIN1 (axin 1)
- TBC1D7 (TBC1 domain family member 7)
- UBE3A (ubiquitin protein ligase E3A)
- RBX1 (ring-box 1)
- AMER1 (APC membrane recruitment protein 1)
- ARNT (aryl hydrocarbon receptor nuclear translocator)
- NDFIP2 (Nedd4 family interacting protein 2)
- FAM170A (family with sequence similarity 170 member A)
- LAPTM5 (lysosomal protein transmembrane 5)
- SPSB4 (splA/ryanodine receptor domain and SOCS box containing 4)
- SPHK1 (sphingosine kinase 1)
- STUB1 (STIP1 homology and U-box containing protein 1)
- FBXW7 (F-box and WD repeat domain containing 7)
- NOP53 (NOP53 ribosome biogenesis factor)
- DCUN1D4 (defective in cullin neddylation 1 domain containing 4)
- PIAS3 (protein inhibitor of activated STAT 3)
- CUL3 (cullin 3)
- LOC100622590 (putative inhibitor of apoptosis)
- KCTD10 (potassium channel tetramerization domain containing 10)
- DCUN1D3 (defective in cullin neddylation 1 domain containing 3)
- VCP (valosin containing protein)
- WFS1 (wolframin ER transmembrane glycoprotein)
- A0A287BH83
- FBXO33 (F-box protein 33)
- TNIP1 (TNFAIP3 interacting protein 1)
- MUL1 (mitochondrial E3 ubiquitin protein ligase 1)

Identifier: GO:1901875
Synonyms: activation of post-translational amino acid modification; activation of post-translational modification; activation of posttranslational amino acid modification; activation of posttranslational modification; activation of posttranslational protein modification; activation of PTM
Parent terms: is a positive regulation of protein modification process; is a regulation of post-translational protein modification
Regulates: positively regulates post-translational protein modification
Child terms with annotated genes: positive regulation of protein modification by small protein conjugation or removal (59)
